Organism: Homo sapiens
Source: Human Phenotype Ontology gene annotations

Genes with this phenotype in their diseases (18):
- BMP4 (bone morphogenetic protein 4): microphthalmia with brain and digit anomalies (OMIM:607932); Microphthalmia with brain and digit anomalies (ORPHA:139471, occasional)
- ACBD6 (acyl-CoA binding domain containing 6): neurodevelopmental disorder with progressive movement abnormalities (OMIM:620785, 5/45)
- L1CAM (L1 cell adhesion molecule): X-linked complicated corpus callosum dysgenesis (OMIM:304100)
- KLHL20 (kelch like family member 20): neurodevelopmental disorder with early-onset seizures, facial dysmorphism, and behavioral abnormalities (OMIM:621390, 1/1)
- BRF1 (BRF1 general transcription factor IIIB subunit): Cerebellar-facial-dental syndrome (ORPHA:444072, occasional)
- GRM1 (glutamate metabotropic receptor 1): autosomal recessive spinocerebellar ataxia 13 (OMIM:614831, 3/7)
- EBF3 (EBF transcription factor 3): Distal deletion 10q syndrome (ORPHA:96148, occasional)
- TRAPPC9 (trafficking protein particle complex subunit 9): intellectual developmental disorder, autosomal recessive 13 (OMIM:613192, 1/3)
- KIAA0753 (KIAA0753): Joubert syndrome 38 (OMIM:619476, 1/2)
- MED11 (mediator complex subunit 11): neurodegeneration with developmental delay, early respiratory failure, myoclonic seizures, and brain abnormalities (OMIM:620327, 1/7)
- ASXL3 (ASXL transcriptional regulator 3): Bainbridge-Ropers syndrome (OMIM:615485, 1/4)
- INTS1 (integrator complex subunit 1): neurodevelopmental disorder with cataracts, poor growth, and dysmorphic facies (OMIM:618571, 1/3)
- LAMA1 (laminin subunit alpha 1): Ataxia-intellectual disability-oculomotor apraxia-cerebellar cysts syndrome (ORPHA:370022, frequent)
- MDH1 (malate dehydrogenase 1): developmental and epileptic encephalopathy, 88 (OMIM:618959)
- PIEZO2 (piezo type mechanosensitive ion channel component 2): Marden-Walker syndrome (OMIM:248700)
- VLDLR (very low density lipoprotein receptor): cerebellar ataxia, impaired intellectual development, and dysequilibrium syndrome 1 (OMIM:224050, 4/4)
- PTBP1 (polypyrimidine tract binding protein 1): STAD syndrome (OMIM:621495, 1/1)
- GEMIN4 (gem nuclear organelle associated protein 4): neurodevelopmental disorder with microcephaly, cataracts, and renal abnormalities (OMIM:617913, 1/3)

Phenotype: Inferior cerebellar vermis hypoplasia
Underdevelopment of the inferior portion of the vermis of cerebellum.
Identifier: HP:0007068
Synonyms: Hypoplasia of inferior vermis; Inferior vermis hypoplasia
Parent terms: is a Cerebellar vermis hypoplasia
